Organism: Homo sapiens
Source: Rat Genome Database Pathway Ontology annotations
Evidence codes: EXP inferred from experiment

Genes annotated directly: EXP from SMPDB (4):
- DBH (dopamine beta-hydroxylase)
- DDC (dopa decarboxylase)
- PNMT (phenylethanolamine N-methyltransferase)
- TH (tyrosine hydroxylase)

Further genes annotated to more specific terms (2):
- QDPR (quinoid dihydropteridine reductase)
- SLC18A2 (solute carrier family 18 member A2)

Pathway: catecholamine biosynthetic pathway
Those metabolic reactions involved in the synthesis of catecholamines. Epinephrine, norepinephrine and dopamine are among the most abundant and are produced primarily from the adrenal medulla and the postganglionic fibers of the sympathetic nervous system.
Identifier: PW:0001235
Parent terms: is a catecholamine metabolic pathway; is a biogenic amine biosynthetic pathway
Child terms with annotated genes: dopamine biosynthetic pathway (4); epinephrine biosynthetic pathway (6); norepinephrine biosynthetic pathway (5)
